TG(18:1(11Z)/20:3(5Z,8Z,11Z)/22:1(13Z))
Homo sapiens, Harmonizome dataset HMDB Metabolites of Enzymes

Link: http://www.hmdb.ca/metabolites/HMDB49328
Set type: metabolite
Association: protein-metabolite associations by manual literature curation
Measurement: association by literature curation

Genes (34):
- APOA1 (apolipoprotein A1)
- APOA4 (apolipoprotein A4)
- APOA5 (apolipoprotein A5)
- APOB (apolipoprotein B)
- APOC3 (apolipoprotein C3)
- APOE (apolipoprotein E)
- CD36 (CD36 molecule (CD36 blood group))
- CEL (carboxyl ester lipase)
- CES1 (carboxylesterase 1)
- CETP (cholesteryl ester transfer protein)
- CPT1A (carnitine palmitoyltransferase 1A)
- CPT1B (carnitine palmitoyltransferase 1B)
- CPT2 (carnitine palmitoyltransferase 2)
- DGAT1 (diacylglycerol O-acyltransferase 1)
- DGAT2 (diacylglycerol O-acyltransferase 2)
- LIPA (lipase A, lysosomal acid type)
- LIPC (lipase C, hepatic type)
- LIPE (lipase E, hormone sensitive type)
- LIPF (lipase F, gastric type)
- LIPG (lipase G, endothelial type)
- LPL (lipoprotein lipase)
- MGLL (monoglyceride lipase)
- MOGAT1 (monoacylglycerol O-acyltransferase 1)
- MOGAT2 (monoacylglycerol O-acyltransferase 2)
- MOGAT3 (monoacylglycerol O-acyltransferase 3)
- MTTP (microsomal triglyceride transfer protein)
- P4HB (prolyl 4-hydroxylase subunit beta)
- PLB1 (phospholipase B1)
- PNLIP (pancreatic lipase)
- PNLIPRP1 (pancreatic lipase related protein 1)
- PNLIPRP2 (pancreatic lipase related protein 2 (gene/pseudogene))
- PNPLA3 (patatin like domain 3, 1-acylglycerol-3-phosphate O-acyltransferase)
- PNPLA4 (patatin like domain 4, phospholipase and triacylglycerol lipase)
- SLC27A1 (solute carrier family 27 member 1)
